Reduced social insight
Homo sapiens, Human Phenotype Ontology gene annotations

A lack of awareness of social rules in multiple social settings, which are simple or intuitive to others in the same social setting.

Identifier: HP:5200021
Synonyms: Abnormal social awareness; Abnormal social understanding
Parent terms: is a Abnormal judgment

Genes with this phenotype in their diseases (1):
- CACHD1 (cache domain containing 1): Davis-Wells syndrome (OMIM:621566, 1/1)
